GO term: intermediate-density lipoprotein particle clearance
Species: Macaca mulatta
Database: Gene Ontology annotations
Description: The process in which a intermediate-density lipoprotein particle is removed from the blood via receptor-mediated endocytosis and its constituent parts degraded.
Identifier: GO:0071831
Synonyms: IDL clearance
Parent terms: is a triglyceride-rich lipoprotein particle clearance
Aspect: biological process
Evidence codes: IEA electronic annotation; ISS sequence or structural similarity

Genes annotated directly (1):
- APOE (apolipoprotein E): involved in, IEA; ISS
